Organism: Homo sapiens
Source: Enrichr library Azimuth 2023
Set type: marker genes of a cell type
Resource: https://azimuth.hubmapconsortium.org/

Genes (9):
- AXL (AXL receptor tyrosine kinase)
- CLEC4C (C-type lectin domain family 4 member C)
- DNASE1L3 (deoxyribonuclease 1L3)
- EPHB1 (EPH receptor B1)
- LRRC26 (leucine rich repeat containing 26)
- LTK (leukocyte receptor tyrosine kinase)
- PROC (protein C, inactivator of coagulation factors Va and VIIIa)
- SCN9A (sodium voltage-gated channel alpha subunit 9)
- SCT (secretin)

Set: PBMC-L3-AXL+ Plasmacytoid Dendritic Cell
